Organism: Xenopus laevis
Source: Alliance of Genome Resources disease annotations
Evidence codes: IEA electronic annotation

Associated genes (3):
- ankk1.L (ankyrin repeat and kinase domain containing 1 L homeolog): implicated via orthology, IEA based on ANKK1 (Hsa)
- drd2.L (dopamine receptor D2 L homeolog): implicated via orthology, IEA based on DRD2 (Hsa)
- drd2.S (dopamine receptor D2 S homeolog): implicated via orthology, IEA based on DRD2 (Hsa)

Further genes annotated to more specific terms (10):
htr2a.L, rps6ka1.L, htr2a.S, ank3.S, arhgef10.S, pomc.L, per2.L, arhgef10.L, ank3.L, pomc.S

Disease: alcohol-induced mental disorder
Disorders stemming from the misuse and abuse of alcohol.
Identifier: DOID:251
Synonyms: alcohol-induced disorder; alcohol-induced disorders
Parent terms: is a substance-induced psychosis; is a Alcohol-Induced Disorders, Nervous System
Child terms with annotated genes: fetal alcohol spectrum disorder (8); alcoholic psychosis (2)
